# PMC4230043-Table3.XLSX-3M 29M Down-P-Adjusted Bonferoni 0 05

Organism: Homo sapiens
Source: Enrichr library Rummagene signatures
Set type: gene sets mined from supplementary tables of open-access papers
Resource: https://rummagene.com/

Labelled down (14):
NFYA NFYB E2F3 RREB1 TFF2 E2F6 INSM1 ZNF263 EGR1 SP1 E2F4 E2F1 PLAG1 REST

Study: PMC4230043
